Phenotype: hypothalamus
Organism: Danio rerio
Source: ZFIN single-gene phenotypes, by affected structure or process
Aspect: zebrafish anatomy
Multi-tissue structure which is the largest portion of diencephalon and is ventrally located. The hypothalamus arises near the end of the segmentation period and the embryonic hypothalamic region gives rise to the neurohypophysis and other diencephalic nuclei.
Identifier: ZFA:0000032
Parent terms: is a anatomical entity; is a multi-tissue structure; part of diencephalon
Child terms with annotated genes: dorsal hypothalamic zone (3); median tuberal portion (13)

Genes whose perturbation gives this phenotype (61):
- asip2b (agouti signaling protein, nonagouti homolog (mouse) 2b): (neuron decreased amount) WT + MO1-asip2b ZDB-PUB-150209-1; (neuron decreased amount) WT + MO2-asip2b ZDB-PUB-150209-1
- bsx (brain specific homeobox): (decreased distribution) bsx<m1376/m1376> ZDB-PUB-200626-3; (central nervous system neuron differentiation disrupted) bsx<m1376/m1376> ZDB-PUB-200626-3; (decreased amount) bsx<m1376/m1376> ZDB-PUB-200626-3
- rax (retina and anterior neural fold homeobox): (anterior region absent) rx3<w29/w29> ZDB-PUB-160619-3; (apoptotic process increased occurrence) rx3<w29/w29> ZDB-PUB-160619-3; (mitotic cell cycle process increased occurrence) WT + MO1-rx3 + MO3-rx3 ZDB-PUB-160619-3; 12 more
- sat: (degenerate) sat<m465/m465> (AB) ZDB-PUB-970210-18
- ankk1 (ankyrin repeat and kinase domain containing 1): (dorsal region absent) ankk1<qm3/qm3> (TU) ZDB-PUB-220226-24
- pla2g6 (phospholipase A2, group VI (cytosolic, calcium-independent)): (posterior region decreased amount) TL + MO1-pla2g6 + MO4-tp53 ZDB-PUB-180119-5
- dharma (dharma): (decreased size) dharma<m168/m168> (AB) ZDB-PUB-970210-14
- lef1 (lymphoid enhancer binding factor 1): (neuron decreased amount) WT + MO2-lef1 ZDB-PUB-061020-59; (axon decreased amount) WT + MO2-lef1 ZDB-PUB-061020-59; (posterior region decreased size) lef1<zd11/zd11> (AB) ZDB-PUB-120928-3; 1 more
- gpr101 (G protein-coupled receptor 101): (increased size) gpr101<y629/y629> (EKW) ZDB-PUB-201130-10; (increased size) gpr101<y630/y630> (EKW) ZDB-PUB-201130-10
- crhr1 (corticotropin releasing hormone receptor 1): (decreased amount) crhr1<ca403/ca403> (TL) ZDB-PUB-250217-1
- fezf2 (FEZ family zinc finger 2): (physical object quality) fezf2<m808/m808> + MO2-fezf2 + MO3-fezf2 ZDB-PUB-071125-9; (has fewer parts of type dopaminergic neuron) fezf2<m808/m808> ZDB-PUB-071125-9; (has fewer parts of type neurosecretory neuron) fezf2<m808/m808> ZDB-PUB-071125-9; 1 more
- med13b (mediator complex subunit 13b): (decreased amount) AB + MO2-med13b ZDB-PUB-140820-1
- rtn4b (reticulon 4b): (deformed) t10Tg + MO2-rtn4b ZDB-PUB-140513-98
- foxg1a (forkhead box G1a): (decreased amount) foxg1a<sud24/sud24> ZDB-PUB-240222-6
- pitpnc1a (phosphatidylinositol transfer protein cytoplasmic 1a): (hypocretin-secreting neuron increased amount) pitpnc1a<u506/u506> (AB/TL) ZDB-PUB-180809-7; (ventral region increased amount) pitpnc1a<u506/u506> (AB/TL) ZDB-PUB-180809-7; (ventral region increased distribution) pitpnc1a<u506/u506> (AB/TL) ZDB-PUB-180809-7
- mib1 (MIB E3 ubiquitin protein ligase 1): (interneuron decreased amount) mib1<hi904Tg/hi904Tg> ZDB-PUB-101018-27
- foxh1 (forkhead box H1): (decreased size) foxh1<m768/m768> (AB) ZDB-PUB-970210-14
- ascl1a (achaete-scute family bHLH transcription factor 1a): (morphology) WT + MO2-ascl1a ZDB-PUB-130709-32
- med12 (mediator complex subunit 12): (dopaminergic neuron decreased amount) med12<m807/m807> ZDB-PUB-990416-2; (lacks parts or has fewer parts of type dopaminergic neuron) med12<m807/m807> ZDB-PUB-990416-2
- otpa (orthopedia homeobox a): (dopaminergic neuron decreased amount) otpa<m866/m866> (AB) ZDB-PUB-070513-14
- nr2f1a (nuclear receptor subfamily 2, group F, member 1a): (decreased amount) nr2f1a<sud21/sud21> ZDB-PUB-240124-11
- kmt2d (lysine methyltransferase 2D): (decreased thickness) AB/TL + MO2-kmt2d + MO3-kmt2d ZDB-PUB-150515-6
- wnt8b (wingless-type MMTV integration site family, member 8b): (posterior side morphology) WT + MO2-wnt8b ZDB-PUB-061020-59
- slco1c1 (solute carrier organic anion transporter family, member 1C1): (axon development process quality) slco1c1<biu16/biu16> ZDB-PUB-191206-10; (increased amount) slco1c1<biu16/biu16> ZDB-PUB-191206-10
- lin28b (lin-28 RNA binding posttranscriptional regulator B): (neuron decreased amount) WT + MO2-lin28b ZDB-PUB-180910-6
- prox1a (prospero homeobox 1a): (neuron decreased amount) AB + MO1-prox1a ZDB-PUB-080324-5
- nr4a2a (nuclear receptor subfamily 4, group A, member 2a): (dopaminergic neuron decreased amount) nr4a2a<ot511/ot511>; ot80Tg ZDB-PUB-241014-1
- slc18a2 (solute carrier family 18 member 2): (increased distribution) slc18a2<zf3752/zf3752> ZDB-PUB-210818-11; (decreased distribution) slc18a2<zf3752/zf3752> ZDB-PUB-210818-11; (posterior region increased distribution) slc18a2<zf3752/zf3752> ZDB-PUB-210818-11
- oxt (oxytocin): (neurosecretory neuron absent) oxt<wz13/wz13>; zf3019Tg ZDB-PUB-181009-4
- isl1a (ISL LIM homeobox 1a): (neuron decreased amount) AB + MO4-isl1a ZDB-PUB-150401-3
- adcyap1r1b (ADCYAP receptor type Ib): (has fewer parts of type dopaminergic neuron) WT + MO1-adcyap1r1b ZDB-PUB-071125-9; (has fewer parts of type neurosecretory neuron) WT + MO1-adcyap1r1b ZDB-PUB-071125-9
- hdc (histidine decarboxylase): (neuron decreased distribution) hdc<ct836/ct836> ZDB-PUB-170310-5; (neuron decreased amount) hdc<ct836/ct836> ZDB-PUB-170310-5; (neuron decreased amount) hdc<ct836/+> ZDB-PUB-170310-5; 2 more
- tesmin (testis expressed metallothionein like protein): (increased amount) tesmin<zf3606/zf3606> (AB) ZDB-PUB-220317-5; (decreased amount) tesmin<zf3606/zf3606> (AB) ZDB-PUB-220317-5
- arnt2 (aryl hydrocarbon receptor nuclear translocator 2): (neurosecretory neuron decreased amount) arnt2<m1055/m1055> ZDB-PUB-090302-11; (absent) arnt2<hi2639cTg/hi2639cTg> ZDB-PUB-170901-1; (dopaminergic neuron decreased amount) arnt2<m1055/m1055> ZDB-PUB-090302-11; 1 more
- cdx1b (caudal type homeobox 1 b): (decreased size) WT + MO1-cdx1b ZDB-PUB-080226-5
- cdnf (cerebral dopamine neurotrophic factor): (decreased amount) cdnf<hki3/hki3> ZDB-PUB-200708-23; (cell population proliferation decreased frequency) cdnf<hki3/hki3> ZDB-PUB-200708-23; (dopaminergic neuron increased amount) cdnf<hki3/hki3> ZDB-PUB-200708-23
- supt5h (SPT5 homolog, DSIF elongation factor subunit): (dopaminergic neuron decreased amount) supt5h<m806/m806> ZDB-PUB-990416-2
- nr5a1a (nuclear receptor subfamily 5, group A, member 1a): (decreased distribution) nr5a1a<b1388/b1388> ZDB-PUB-210317-11
- tdgf1 (teratocarcinoma-derived growth factor 1): (decreased size) tdgf1<m134/m134> (AB) ZDB-PUB-970210-14
- spx (spexin hormone): (decreased amount) spx<zf2090/zf2090> (AB) ZDB-PUB-171109-5; (increased amount) spx<zf2090/zf2090> (AB) ZDB-PUB-171109-5
- nkx2.4b (NK2 homeobox 4b): (decreased amount) nkx2.4b<m1353/m1353> ZDB-PUB-200626-3
- zic2a (zic family member 2 (odd-paired homolog, Drosophila), a): (cellular quality) WT + MO3-zic2a ZDB-PUB-130610-54
- agrp (agouti related neuropeptide): (neuron decreased amount) WT + MO1-agrp ZDB-PUB-150209-1
- cnot8 (CCR4-NOT transcription complex, subunit 8): (posterior side has extra parts of type dopaminergic neuron) cnot8<m1061/m1061> ZDB-PUB-141206-5
- fgf3 (fibroblast growth factor 3): (decreased size) fgf3<t24152/t24152> (TU) ZDB-PUB-190501-4; (decreased size) AB + MO9-fgf3 ZDB-PUB-190501-4; (decreased distribution) fgf3<t24152/t24152> (TU) ZDB-PUB-190501-4; 16 more
- otpb (orthopedia homeobox b): (has fewer parts of type dopaminergic neuron) WT + MO5-otpb ZDB-PUB-071125-9; (has fewer parts of type neurosecretory neuron) WT + MO5-otpb ZDB-PUB-071125-9
- pomca (proopiomelanocortin a): (decreased amount) pomca<ihb408/ihb408> ZDB-PUB-190627-11; (decreased amount) pomca<ihb409/ihb409> ZDB-PUB-190627-11
- sim1a (SIM bHLH transcription factor 1a): (dopaminergic neuron decreased amount) WT + MO2-sim1a ZDB-PUB-090302-11; (neurosecretory neuron decreased amount) WT + MO2-sim1a ZDB-PUB-090302-11
- thap11 (THAP domain containing 11): (axon extension disrupted) WT + MO1-thap11 ZDB-PUB-170428-1
- qtman (queuosine-tRNA mannosyltransferase): (decreased amount) AB + MO1-gtdc1 ZDB-PUB-170404-16
- ndr2 (nodal-related 2): (decreased size) ndr2<m122/m122> (AB) ZDB-PUB-970210-14
- smad1 (SMAD family member 1): (cellular quality) pt510Tg + MO1-smad1 ZDB-PUB-110316-14
- sfpq (splicing factor proline/glutamine-rich): (absent) sfpq<kg41/kg41>; w25Tg ZDB-PUB-170411-8
- lmo4la (LIM domain only 4-like a): (increased size) WT + MO2-lmo4a + MO3-lmo4a ZDB-PUB-070820-2
- otx2b (orthodenticle homeobox 2b): (decreased amount) otx2b<hu3625/hu3625> (AB) ZDB-PUB-200422-89; (hypothalamus development decreased occurrence) otx2b<hu3625/hu3625> (AB) ZDB-PUB-200422-89
- fbl (fibrillarin rRNA 2'-O-methyltransferase): (disorganized) fbl<hi2581Tg/hi2581Tg> ZDB-PUB-180227-2
- runx2a (RUNX family transcription factor 2a): (neuron decreased amount) iim07Tg + MO1-runx2a ZDB-PUB-170204-7
- disc1 (DISC1 scaffold protein): (decreased distribution) disc1<fh291/fh291> (TL) ZDB-PUB-170324-2; (decreased distribution) disc1<fh292/fh292> (TL) ZDB-PUB-170324-2; (increased distribution) disc1<fh291/fh291> (TL) ZDB-PUB-170324-2; 4 more
- kdm6al (lysine (K)-specific demethylase 6A, like): (decreased thickness) AB/TL + MO2-kdm6al + MO3-kdm6al ZDB-PUB-150515-6
- etv5b (ETS variant transcription factor 5b): (has fewer parts of type serotonin secreting cell) WT + MO2-etv5b ZDB-PUB-121221-3; (has fewer parts of type serotonin secreting cell) WT + MO3-etv5b ZDB-PUB-121221-3; (mitotic S phase increased duration) WT + MO3-etv5b ZDB-PUB-121221-3
- kdm6a (lysine demethylase 6A): (decreased thickness) AB/TL + MO3-kdm6a + MO4-kdm6a ZDB-PUB-150515-6

Further genes annotated to more specific terms (7):
- fgfr1a (fibroblast growth factor receptor 1a)
- gba1 (glucosylceramidase beta 1)
- kiss2 (kisspeptin 2)
- dyrk1aa (dual-specificity tyrosine-(Y)-phosphorylation regulated kinase 1A, a)
- ntrk2b (neurotrophic tyrosine kinase, receptor, type 2b)
- psm6
- th2 (tyrosine hydroxylase 2)
